GO term: negative regulation of T cell receptor signaling pathway
Species: Macaca mulatta
Database: Gene Ontology annotations
Description: Any process that stops, prevents, or reduces the frequency, rate or extent of signaling pathways initiated by the cross-linking of an antigen receptor on a T cell.
Identifier: GO:0050860
Synonyms: down regulation of T cell receptor signaling pathway; down-regulation of T cell receptor signaling pathway; downregulation of T cell receptor signaling pathway; negative regulation of T cell receptor signalling pathway; negative regulation of T lymphocyte receptor signaling pathway; negative regulation of T lymphocyte receptor signalling pathway
Parent terms: is a regulation of T cell receptor signaling pathway; is a negative regulation of antigen receptor-mediated signaling pathway
Regulates: negatively regulates T cell receptor signaling pathway
Aspect: biological process
Evidence codes: IBA biological aspect of ancestor; IEA electronic annotation; ISS sequence or structural similarity

Genes annotated directly (6):
- THY1 (Thy-1 cell surface antigen): involved in, IEA; ISS
- PVRIG (PVR related immunoglobulin domain containing): involved in, IBA; IEA
- CD274 (CD274 molecule): involved in, IEA; IBA
- UBASH3A (ubiquitin associated and SH3 domain containing A): involved in, IBA
- PDCD1LG2 (programmed cell death 1 ligand 2): involved in, IBA; IEA
- A0A5F8AGB5: involved in, IBA

Genes annotated directly: involved in, IEA (20):
- BTRC (beta-transducin repeat containing E3 ubiquitin protein ligase)
- CBL (Cbl proto-oncogene)
- CBLB (Cbl proto-oncogene B)
- CD160 (CD160 molecule)
- CSK (C-terminal Src kinase)
- CTLA4 (cytotoxic T-lymphocyte associated protein 4)
- DUSP22 (dual specificity phosphatase 22)
- EZR (ezrin)
- FGL1 (fibrinogen like 1)
- FYN (FYN proto-oncogene, Src family tyrosine kinase)
- LAG3 (lymphocyte activating 3)
- LAPTM5 (lysosomal protein transmembrane 5)
- NCK1 (NCK adaptor protein 1)
- PDCD1 (programmed cell death 1)
- PHPT1 (phosphohistidine phosphatase 1)
- PRNP (prion protein)
- PTPN11 (protein tyrosine phosphatase non-receptor type 11)
- PTPRJ (protein tyrosine phosphatase receptor type J)
- SH2D1A (SH2 domain containing 1A)
- SLA2 (Src like adaptor 2)
